GO term: virus maturation
Species: Homo sapiens
Database: Gene Ontology annotations
Description: The refolding and structural rearrangements of virion parts to transition from the intermediate virion to the more mature virion. Maturation usually involves proteolysis events and changes in the folding of the virion proteins. Can occur inside the host cell or after release.
Identifier: GO:0019075
Synonyms: viral maturation
Parent terms: is a viral process; part of viral life cycle
Aspect: biological process
Evidence codes: IBA biological aspect of ancestor; IMP mutant phenotype

Genes annotated directly (2):
- MVB12A (multivesicular body subunit 12A): involved in, IMP in interaction with taxon 11676 PMID:18005716; IBA
- MVB12B (multivesicular body subunit 12B): involved in, IMP in interaction with taxon 11676 PMID:18005716; IBA
